Murid betaherpesvirus 1: curated Gene Ontology annotations
Source: UniProt-GOA
Evidence codes: IPI physical interaction

protein binding (molecular function, GO:0005515)
- M53 (M53 protein): enables, IPI with UniProtKB:D3XDN8 PMID:19730696
- Q83153 (Cytoplasmic envelopment protein 3): enables, IPI with UniProtKB:H2A1E8 PMID:19730696
